GO term: phenylacetate catabolic process
Species: Dictyostelium discoideum
Database: Gene Ontology annotations
Description: The chemical reactions and pathways resulting in the breakdown of phenylacetate.
Identifier: GO:0010124
Synonyms: phenylacetate breakdown; phenylacetate catabolism; phenylacetate degradation
Parent terms: is a xenobiotic catabolic process; is a benzene-containing compound metabolic process; is a monocarboxylic acid catabolic process
Aspect: biological process
Evidence codes: IBA biological aspect of ancestor

Genes annotated directly (1):
- DDB_G0274339 (3-ketoacyl-CoA thiolase): involved in, IBA
